Relations of Homo sapiens LONRF1 in curated interaction databases, through Pathway Commons

LONRF1 interacts with ADAMTSL4 (IntAct/BioGRID) [PMID 25416956, 32296183]; ALAS1 (IntAct/BioGRID) [PMID 25416956, 32296183]; AP2B1 (IntAct/BioGRID) [PMID 32296183]; ATG9A (IntAct/BioGRID) [PMID 25416956]; AVPI1 (IntAct/BioGRID) [PMID 32296183]; BRCA1 (IntAct/BioGRID) [PMID 22493164]; BYSL (IntAct/BioGRID) [PMID 25416956, 32296183]; C4orf17 (IntAct/BioGRID) [PMID 32296183]; CALCOCO2 (IntAct/BioGRID) [PMID 25416956]; CBLL2 (IntAct/BioGRID) [PMID 32296183]; CDKN2D (IntAct/BioGRID) [PMID 32296183]; CFP (IntAct/BioGRID) [PMID 32296183]; CRX (IntAct/BioGRID) [PMID 25416956, 32296183]; CYSRT1 (IntAct/BioGRID) [PMID 32296183]; DSCR9 (IntAct) [PMID 35914814]; DVL3 (IntAct/BioGRID) [PMID 32296183]; EFHC2 (IntAct/BioGRID) [PMID 25416956, 32296183]; ETV6 (BioGRID) [PMID 32296183]; FBXL13 (BioGRID) [PMID 29348145]; FLACC1 (IntAct/BioGRID) [PMID 32296183]; FOXP1 (BioGRID) [PMID 32296183]; GABPB2 (IntAct/BioGRID) [PMID 32296183]; GOLGA2 (IntAct/BioGRID) [PMID 28514442, 33961781]; GORASP1 (IntAct/BioGRID) [PMID 25416956, 32296183]; GORASP2 (IntAct/BioGRID) [PMID 25416956, 29892012, 32296183].
LONRF1 interacts with GPRASP3 (IntAct/BioGRID) [PMID 32296183]; HLX (IntAct/BioGRID) [PMID 32296183]; HOXA1 (IntAct/BioGRID) [PMID 32296183]; HSPB1 (IntAct/BioGRID) [PMID 25277244]; IHO1 (IntAct/BioGRID) [PMID 25416956, 32296183]; IKZF2 (IntAct/BioGRID) [PMID 25416956]; IKZF3 (IntAct/BioGRID) [PMID 32296183]; IQCF2 (IntAct/BioGRID) [PMID 25416956]; ISCU (IntAct/BioGRID) [PMID 28514442, 33961781]; KAT5 (IntAct/BioGRID) [PMID 25416956]; KATNBL1 (IntAct/BioGRID) [PMID 32296183]; KCNJ5 (IntAct/BioGRID) [PMID 28514442, 33961781]; KCTD21 (IntAct/BioGRID) [PMID 32296183]; KCTD9 (IntAct/BioGRID) [PMID 25416956, 32296183]; KHDC1 (BioGRID) [PMID 32296183]; KIF20A (IntAct/BioGRID) [PMID 30021884]; KRT31 (IntAct/BioGRID) [PMID 25416956, 32296183]; KRT35 (IntAct/BioGRID) [PMID 32296183]; KRT75 (IntAct/BioGRID) [PMID 32296183]; KRTAP1-3 (IntAct/BioGRID) [PMID 32296183]; KRTAP13-1 (BioGRID) [PMID 25416956, 32296183]; KRTAP13-3 (IntAct/BioGRID) [PMID 32296183]; KRTAP19-6 (IntAct/BioGRID) [PMID 32296183]; KRTAP19-7 (IntAct/BioGRID) [PMID 32296183]; KRTAP3-3 (IntAct/BioGRID) [PMID 32296183].
LONRF1 interacts with KRTAP6-1 (IntAct/BioGRID) [PMID 32296183]; LGALS9B (IntAct/BioGRID) [PMID 32296183]; LHX2 (IntAct/BioGRID) [PMID 32296183]; LHX4 (IntAct/BioGRID) [PMID 25416956]; LNX1 (IntAct/BioGRID) [PMID 32296183]; LONRF2 (IntAct/BioGRID) [PMID 28514442, 33961781]; MAGED1 (IntAct/BioGRID) [PMID 32296183]; MGAT5B (BioGRID) [PMID 32296183]; MID2 (IntAct/BioGRID) [PMID 32296183]; MRPL38 (IntAct/BioGRID) [PMID 32296183]; MTMR3 (IntAct/BioGRID) [PMID 32296183]; MYOZ3 (IntAct/BioGRID) [PMID 32296183]; NR4A1 (IntAct/BioGRID) [PMID 25416956]; NTAQ1 (IntAct/BioGRID) [PMID 25416956, 31515488]; OOEP (IntAct/BioGRID) [PMID 32296183]; PATZ1 (IntAct/BioGRID) [PMID 32296183]; PAX5 (IntAct/BioGRID) [PMID 32296183]; PAX6 (IntAct/BioGRID) [PMID 32296183]; PAX8 (IntAct/BioGRID) [PMID 32296183]; PICK1 (IntAct/BioGRID) [PMID 32296183]; PLSCR1 (BioGRID) [PMID 25416956]; POU6F2 (IntAct/BioGRID) [PMID 32296183]; PPP1R3C (IntAct/BioGRID) [PMID 32296183]; PRDM16 (BioGRID) [PMID 32296183]; PRDM6 (IntAct/BioGRID) [PMID 32296183].
LONRF1 interacts with PRKD2 (BioGRID) [PMID 30652415]; PRR35 (IntAct/BioGRID) [PMID 32296183]; PSMA1 (IntAct/BioGRID) [PMID 32296183]; RBPMS (IntAct/BioGRID) [PMID 25416956]; RIMBP3 (IntAct) [PMID 32296183]; RIMBP3C (BioGRID) [PMID 32296183]; RPRD1A (IntAct/BioGRID) [PMID 32296183]; RSPH1 (IntAct) [PMID 35914814]; SFN (IntAct/BioGRID) [PMID 25416956]; SLU7 (IntAct/BioGRID) [PMID 32296183]; SPRY2 (IntAct/BioGRID) [PMID 25416956]; STAU1 (IntAct/BioGRID) [PMID 25416956, 32296183]; STX11 (IntAct/BioGRID) [PMID 25416956]; TASOR2 (IntAct/BioGRID) [PMID 32296183]; TBX19 (IntAct/BioGRID) [PMID 32296183]; TOP3B (BioGRID) [PMID 35748872]; TRAF2 (IntAct/BioGRID) [PMID 32296183]; TRIM27 (IntAct/BioGRID) [PMID 32296183]; TRIM42 (IntAct/BioGRID) [PMID 25416956, 32296183]; TRIM8 (IntAct/BioGRID) [PMID 32296183]; TRIM9 (IntAct/BioGRID) [PMID 22493164]; UBE2I (BioGRID) [PMID 32296183]; UBE2L6 (IntAct/BioGRID) [PMID 19549727, 25416956, 32296183]; UCHL3 (BioGRID) [PMID 23105109]; USP2 (BioGRID) [PMID 23105109].
LONRF1 interacts with VGLL1 (IntAct/BioGRID) [PMID 32296183]; WDR83 (IntAct/BioGRID) [PMID 32296183]; XIAP (IntAct/BioGRID) [PMID 25416956, 31515488, 32296183]; YPEL3 (BioGRID) [PMID 32296183]; ZFP90 (IntAct/BioGRID) [PMID 32296183]; ZNF426 (IntAct/BioGRID) [PMID 32296183]; ZNF521 (BioGRID) [PMID 32296183]; ZNF653 (IntAct/BioGRID) [PMID 32296183]; ZNF774 (IntAct/BioGRID) [PMID 32296183]; ZNHIT2 (IntAct/BioGRID) [PMID 32296183].